chondroitin sulfate proteoglycan metabolic process (GO:0050654)
Danio rerio, FishEnrichr library GO Biological Process 2018

Set type: genes annotated to a Gene Ontology biological process

Genes (12):
- b3gat2 (beta-1,3-glucuronyltransferase 2 (glucuronosyltransferase S))
- csgalnact2 (chondroitin sulfate N-acetylgalactosaminyltransferase 2)
- extl3 (exostosin like glycosyltransferase 3)
- dcn (decorin)
- ext2 (exostosin glycosyltransferase 2)
- b3gat1b (beta-1,3-glucuronyltransferase 1 (glucuronosyltransferase P) b)
- b3gat1a (beta-1,3-glucuronyltransferase 1 (glucuronosyltransferase P) a)
- uxs1 (UDP-glucuronate decarboxylase 1)
- chsy1 (chondroitin sulfate synthase 1)
- b3gat3 (beta-1,3-glucuronyltransferase 3 (glucuronosyltransferase I))
- csgalnact1a (chondroitin sulfate N-acetylgalactosaminyltransferase 1a)
- pxylp1 (2-phosphoxylose phosphatase 1)
